# BDUL

Organism: Caenorhabditis elegans
Source: Alliance of Genome Resources curated wild-type expression

Neuron, process runs along excretory canal and into ring, unique darkly staining synaptic vesicles

Genes expressed here (65):
- lgc-37 (Ligand-Gated ion Channel): (Nematoda Life Stage, in situ reporter) PMID:27740909
- ceh-18 (Homeobox protein ceh-18;POU domain protein): (L4 larva Ce, in situ reporter) PMID:32814896
- unc-53 (Adapter protein unc-53;Calponin-homology (CH) domain-containing protein): (Nematoda Life Stage, in situ reporter) PMID:12091307
- mec-7 (Tubulin beta-1 chain): (Nematoda Life Stage, immunohistochemistry) PMID:7983175; (Nematoda Life Stage, immunohistochemistry) PMID:8187641
- ntr-1 (G-protein coupled receptors family 1 profile domain-containing protein;Nematocin receptor 1): (Nematoda Life Stage, in situ reporter) PMID:23112336
- ceh-43 (Homeobox domain-containing protein;Homeobox protein ceh-43): (L4 larva Ce, in situ reporter) PMID:32814896
- sri-1 (Serpentine Receptor, class H): (Nematoda Life Stage, in situ reporter) PMID:29293491
- ceh-30 (Homeobox protein ceh-30): (L4 larva Ce, in situ reporter) PMID:32814896
- ceh-14 (LIM/homeobox protein ceh-14): (Nematoda Life Stage, in situ reporter) PMID:23608457; (L4 larva Ce, in situ reporter) PMID:32814896; 1 more
- ceh-82 (Homeobox domain-containing protein): (L4 larva Ce, in situ reporter) PMID:32814896
- unc-9 (Innexin;Innexin unc-9): (Nematoda Life Stage, in situ reporter) PMID:19621339
- srab-12 (Serpentine Receptor, class AB (class A-like)): (Nematoda Life Stage, in situ reporter) PMID:15618405
- slt-1 (Slit homolog 1 protein): (Nematoda Life Stage, in situ reporter) PMID:11604136
- sre-4 (Serpentine Receptor, class E (Epsilon)): (Nematoda Life Stage, in situ reporter) PMID:29293491
- gpa-16 (Guanine nucleotide-binding protein alpha-16 subunit): (Nematoda Life Stage, in situ reporter) PMID:10192394
- chdp-1 (Calponin homology domain-containing protein): (adult Ce, in situ reporter) PMID:27415421; (fully-elongated embryo Ce, in situ reporter) PMID:27415421; 1 more
- zig-3 (Zwei Ig domain protein zig-3): (Nematoda Life Stage, in situ reporter) PMID:26096732
- cam-1 (Tyrosine-protein kinase receptor cam-1): (Nematoda Life Stage, in situ reporter) PMID:10476968; (Nematoda Life Stage, in situ reporter) PMID:10556063
- glr-8 (Ionotropic glutamate receptor L-glutamate and glycine-binding domain-containing protein): (Nematoda Life Stage, in situ reporter) PMID:33378642; (Nematoda Life Stage, in situ reporter) PMID:11222641
- pag-3 (Zinc finger protein GFI1 homolog pag-3): (Nematoda Life Stage, immunohistochemistry) PMID:11923211; (Nematoda Life Stage, in situ reporter) PMID:9169852
- unc-36 (Voltage-dependent calcium channel unc-36): (Nematoda Life Stage, in situ reporter) PMID:16838374
- hlh-14 (Helix-loop-helix protein 14): (Nematoda Life Stage, in situ reporter) PMID:21698137
- poml-1 (PON (paraoxonase) and MEC-6 Like): (Nematoda Life Stage, in situ reporter) PMID:26941331
- ceh-48 (One cut domain family member): (L4 larva Ce, in situ reporter) PMID:32814896
- ceh-89 (Homeodomain-only protein): (L4 larva Ce, expression assay) PMID:32814896
- ser-2 (G-protein coupled receptors family 1 profile domain-containing protein;Tyramine receptor Ser-2): (Nematoda Life Stage, in situ reporter) PMID:15569254; (Nematoda Life Stage, in situ reporter) PMID:14568548
- ceh-88 (Homeobox domain-containing protein): (L4 larva Ce, in situ reporter) PMID:32814896
- inx-7 (Innexin;Innexin-7): (Nematoda Life Stage, in situ reporter) PMID:19621339
- nlp-15 (Neuropeptide-Like Protein): (Nematoda Life Stage, in situ reporter) PMID:11717458
- aha-1 (Aryl hydrocarbon receptor nuclear translocator homolog): (Nematoda Life Stage, in situ reporter) PMID:23825972
- pkc-1 (Protein kinase C;Protein kinase C-like 1B): (Nematoda Life Stage, immunohistochemistry) PMID:8132661
- ceh-74 (Homeobox domain-containing protein): (L4 larva Ce, in situ reporter) PMID:32814896
- ceh-21 (Homeobox protein ceh-21): (L4 larva Ce, in situ reporter) PMID:32814896
- lin-14 (Protein lin-14): (Nematoda Life Stage, immunohistochemistry) PMID:2922060; (Nematoda Life Stage, immunohistochemistry) PMID:1916265
- ceh-44 (Homeobox protein cut-like ceh-44): (L4 larva Ce, expression assay) PMID:32814896
- unc-62 (Homeobox protein unc-62): (L4 larva Ce, in situ reporter) PMID:32814896
- unc-69 (Short coiled-coil protein;Short coiled-coil protein homolog): (Nematoda Life Stage, in situ reporter) PMID:16725058
- lin-41 (Protein lin-41): (Nematoda Life Stage, expression assay) PMID:35622497
- ceh-20 (Homeobox protein ceh-20): (L4 larva Ce, expression assay) PMID:32814896; (Nematoda Life Stage, in situ reporter) PMID:15750187
- ahr-1 (Aryl hydrocarbon receptor protein 1): (Nematoda Life Stage, in situ reporter) PMID:15136141
- goa-1 (Guanine nucleotide-binding protein G(o) subunit alpha): (Nematoda Life Stage, in situ reporter) PMID:7886454
- npr-4 (G-protein coupled receptors family 1 profile domain-containing protein): (Nematoda Life Stage, in situ reporter) PMID:19356718
- dop-5 (G-protein coupled receptors family 1 profile domain-containing protein): (Nematoda Life Stage, in situ reporter) PMID:27984591
- flp-10 (FMRF-Like Peptide): (Nematoda Life Stage, in situ reporter) PMID:15236235
- zag-1 (Zinc finger E-box-binding homeobox protein zag-1): (L4 larva Ce, in situ reporter) PMID:32814896
- sad-1 (Serine/threonine kinase SAD-1): (Nematoda Life Stage, in situ reporter) PMID:31322498
- srv-27 (G-protein coupled receptors family 1 profile domain-containing protein): (Nematoda Life Stage, in situ reporter) PMID:29293491
- pxf-1 (Rap guanine nucleotide exchange factor;Rap guanine nucleotide exchange factor 2): (Nematoda Life Stage, in situ reporter) PMID:15525675
- nlp-1 (Neuropeptide-like protein 1): (Nematoda Life Stage, in situ reporter) PMID:11717458
- srab-8 (Serpentine Receptor, class AB (Class A-like)): (Nematoda Life Stage, in situ reporter) PMID:29293491
- pdf-2 (Pigment dispersing factor homolog pdf-2): (Nematoda Life Stage, in situ reporter) PMID:19686386
- ceh-38 (Homeobox protein ceh-38;One cut domain family member): (L4 larva Ce, in situ reporter) PMID:32814896
- kin-19 (Casein kinase I isoform alpha): (Nematoda Life Stage, in situ reporter) PMID:20711477
- hid-1 (Protein HID1): (Nematoda Life Stage, in situ reporter) PMID:26096732
- ceh-58 (Homeobox domain-containing protein): (L4 larva Ce, expression assay) PMID:32814896
- ceh-39 (Homeobox protein ceh-39): (L4 larva Ce, in situ reporter) PMID:32814896
- zfh-2 (Zinc Finger and Homeobox;Zinc finger homeobox protein 4;Zinc finger protein): (L4 larva Ce, expression assay) PMID:32814896
- aex-6 (small monomeric GTPase): (Nematoda Life Stage, in situ reporter) PMID:26096732
- rhgf-2 (DH domain-containing protein): (Nematoda Life Stage, in situ reporter) PMID:22363657
- gab-1 (Gamma-aminobutyric acid receptor subunit beta): (Nematoda Life Stage, in situ reporter) PMID:27740909
- unc-86 (Transcription factor unc-86): (Nematoda Life Stage, in situ reporter) PMID:33378642; (L4 larva Ce, expression assay) PMID:32814896; 1 more
- gcy-35 (Guanylate cyclase domain-containing protein;Soluble guanylate cyclase gcy-35): (Nematoda Life Stage, in situ reporter) PMID:15220933
- ceh-100 (Homeobox domain-containing protein): (L4 larva Ce, expression assay) PMID:32814896
- ceh-41 (Homeobox domain-containing protein): (L4 larva Ce, in situ reporter) PMID:32814896
- egl-21 (Carboxypeptidase E): (Nematoda Life Stage, in situ reporter) PMID:12657671

Identifier: WBbt:0003812
Parent terms: is a BDU; is a embryonic cell
